Organism: Homo sapiens
Source: ChEA3 tissue library, other lower GI
Content: genes co-expressed with the factor in samples of this tissue

Co-expressed genes (300):
INPPL1, SIN3B, UBA1, SYNGAP1, KAT2A, CNOT12, ARHGEF17, PRRC2A, TBC1D9B, ADAM33, MAST2, WDR6, MATCAP1, CCAR2, SLC39A7, NISCH, SNRNP70, U2AF2, SLC35E2B, PLXNB2, PKD1, SF1, TMEM184B, MLLT1, TNPO2,
CALML6, SRRM2, NFE2L1, ATN1, COL6A1, KDM5C, CHD3, RUSF1, PCNX3, TBC1D16, TSPOAP1, PTPRS, LDB1, ZDHHC8, LAMB2, TSC2, ABCA2, POFUT2, AKAP8L, ANAPC2, ZNF862, SGSM2, TSPAN17, PLCG1, CTTN,
USP22, MAPK8IP3, TAOK2, CD81, LSS, ADGRA2, ANKRD52, DMPK, CUL7, NRBP2, TUBGCP6, INPP5E, H6PD, RP11-434D2.10, TTLL3, UBE2Z, NLGN2, TMEM94, OBSL1, STIM1, NXF1, MLLT6, ILF3, PRRC2B, MAP4,
COL6A2, EEF2, RANBP10, CSNK1E, CHTF8, ATXN2L, EPHB4, EIF4G1, COL7A1, CLK2, RXRB, SRRT, RGL2, LENG8, PHF2, STK25, ACIN1, CCNL2, SRPRA, MAU2, RP11-958N24.1, NFATC4, PBX2, COPG1, MTA1,
DTX3, FHIP2B, TPD52L2, RP11-45M22.4, SREBF2, GANAB, TMEM214, SEC16A, PTK7, DVL3, SBF1, AGRN, CASKIN1, CICP3, DDX39B, ZC3H7B, HGSNAT, NPIPA1, RP11-22B23.2, TAF1C, LLGL1, STK36, PLXND1, GABBR1, RP11-1212A22.1,
ULK1, WIZ, RAI1, SEMA4C, MAP3K12, ZMIZ1, STRN4, NCOR2, ACAP3, CIC, TMEM278, BRD2, AC138969.4, KCTD15, LTBP3, USP19, RP11-344N17.15, GORASP1, HNRNPL, KB-1269D1.8, SMPD4, ARHGEF1, AKT1, AC009336.19, PPIL2,
SETD1B, EXOC7, GIGYF1, ERGIC1, PLOD1, LTBP4, TNS2, ARHGAP33, ZNF783, GNG8, ATF6B, EIF3B, CNTNAP1, CTB-50L17.10, PHC1, CIZ1, KHSRP, AL513122.1, RP11-1212A22.4, MBD6, TBCD, IP6K1, IDUA, SULF2, UPF1,
CALCOCO1, GOLGA2P3Y, EIF4H, PLXNA1, SEC24C, TSSK5P, PKD1P1, RP11-350J20.9, PNPLA7, RP11-274B21.4, EVL, FBRS, SDC3, FAM156A, RP1-300I2.2, SLC12A4, PHC1P1, MEGF8, NUMA1, RBM15B, MLXIP, POLR2A, INTS3, COL18A1, PLEKHG5,
CCDC57, NCOA5, MTCL2, CAD, ABL1, GPSM1, PIP5K1C, FLII, CELSR1, MBTPS1, BCL9L, PYGO2, MTSS2, GCN1, DENND4B, RPL3, POM121, CDK9, USP21, PHLDB1, DCTN1, SUPT6H, RP11-242D8.3, DDX11, KMT2D,
UBTF, PPP1R12C, KDM2A, TCF3, SUGP2, ADD1, CRTAP, SOX13, PHF1, VPS39, CS, TYK2, DNM1, AKAP17A, TEKTIP1, DGCR2, FKBP10, DLG4, MXD4, MYO9B, PTX4, MTA2, ADCY3, COL4A2, POLDIP3,
MAN2C1, SDF4, ARAP1, SCAP, TM9SF4, KANK2, PFKL, AC096582.9, ZNF384, CPXM1, CSNK1G2, RTEL1, CTDSP2, MMP14, KLC2, RCOR2, DBN1, PCED1A, COL5A1, CASC3, MAP7D1, DAG1, AC073465.1, PRR12, SRCAP,
TRIM8, DAB2IP, TFDP1, EP400, SKI, MAN2B2, WASF2, CMTR1, LMNB2, CDK5RAP3, DOCK6, DCHS1, SCRIB, KMT2B, RP4-669L17.8, LAMA5, EMILIN1, CLSTN1, CTDSP1, PLXNB1, RP5-1061H20.3, GGA3, BSDC1, SZRD1, ARFGAP1

Transcription factor: ZNF512B (zinc finger protein 512B)
